chitin catabolic process
Aspergillus nidulans FGSC A4, Gene Ontology annotations

The chemical reactions and pathways resulting in the breakdown of chitin, a linear polysaccharide consisting of beta-(1->4)-linked N-acetyl-D-glucosamine residues.

Identifier: GO:0006032
Synonyms: beta-1,4-linked N-acetylglucosamine catabolic process; beta-1,4-linked N-acetylglucosamine catabolism; chitin breakdown; chitin catabolism; chitin degradation
Parent terms: is a aminoglycan catabolic process; is a chitin metabolic process; is a glucosamine-containing compound catabolic process
Aspect: biological process
Evidence codes: IBA biological aspect of ancestor; IDA direct assay

Genes annotated directly (1):
- ANIA_09380 (chitin deacetylase): involved in, IDA PMID:28496100; IBA

Genes annotated directly: involved in, IBA (7):
- ANIA_11233 (uncharacterized protein)
- ANIA_00221 (glycoside hydrolase family 18 protein)
- chiB
- ANIA_00299 (glycoside hydrolase family 18 protein)
- ANIA_05454 (glycoside hydrolase family 18 protein)
- ANIA_05161 (uncharacterized protein)
- ANIA_01852 (chitin deacetylase)
